GO term: RNA polymerase I preinitiation complex assembly
Species: Dictyostelium discoideum
Database: Gene Ontology annotations
Description: The formation of a large multiprotein-DNA complex that self-assembles on gene promoter through the sequential recruitment of the general initiation factors that compose the preinitiation complex (PIC) (which includes including UBF, SL1, RRN3 and TBP in human). The PIC engages RNA polymerase I on its DNA template strand and sparks polymerization of the first few RNA nucleotides.
Identifier: GO:0001188
Synonyms: RNA polymerase I transcriptional preinitiation complex assembly
Parent terms: is a transcription preinitiation complex assembly; part of transcription initiation at RNA polymerase I promoter
Aspect: biological process
Evidence codes: IBA biological aspect of ancestor; IEA electronic annotation

Genes annotated directly (2):
- DDB_G0274953 (hypothetical protein): involved in, IEA
- rpa49 (hypothetical protein): involved in, IBA
